dendritic cell (DC), small intestine
Homo sapiens, Human Reference Atlas ASCT+B tables

Located in: Lamina propria/Gut associated lymphoid tissue (GALT)
Organ: small intestine

Protein markers (3):
- HLA-DR
- IL3RA (interleukin 3 receptor subunit alpha)
- ITGAX (integrin subunit alpha X)
